Activation of NF-kappaB in B cells
Homo sapiens, miEAA, miRPathDB Reactome mature

microRNAs (10):
- hsa-miR-100-5p
- hsa-miR-186-5p
- hsa-miR-2054
- hsa-miR-324-5p
- hsa-miR-331-3p
- hsa-miR-493-3p
- hsa-miR-548au-3p
- hsa-miR-651-3p
- hsa-miR-653-5p
- hsa-miR-92a-3p
